Organism: Homo sapiens
Source: Enrichr library Rummagene signatures
Set type: gene sets mined from supplementary tables of open-access papers
Resource: https://rummagene.com/

Labelled up (224):
ACBD4, ACCS, ACOT1, ACOT2, ACSF2, ACSL5, ADSS1, AGRN, ANKRD6, AOPEP, APOBEC3B, APOBEC3D, APOBEC3F, APOBEC3G, APOBEC3H, APOL1, APOL2, APOL3, APOL4, APOL6, ARHGEF37, ARHGEF6, ARL4D, BST1, BST2,
C1R, CACFD1, CACNG6, CALCOCO1, CALHM2, CASP1, CBLN3, CCDC180, CCND3, CD68, CDKN1C, CEACAM1, CEACAM5, CEACAM6, CEACAM7, CEBPD, CENPS, CENPS-CORT, CFB, CFH, CFP, COL6A1, COLEC12, COQ8B, CPQ,
CPXM1, CTSD, CTSO, CTSS, CUEDC1, CYP27A1, DAPK2, DHX58, DNAI4, DNASE2, DTX3L, EFEMP2, ENTPD1, EPB41L4A, EPSTI1, FAM117A, FLT3LG, FOLH1, FOLH1B, FUCA1, FXYD6, FXYD6P3, GABRE, GAREM1, GBP1,
GBP2, GBP3, GGN, GGT5, GMPR, GRN, GUCA1B, HACD4, HAPLN3, HDAC5, HELZ2, HOXA6, HVCN1, HYKK, IDO1, IFI30, IFI35, IFI44L, IFIH1, IFIT1, IFIT1B, IFIT2, IFIT3, IFITM1, IFITM3,
IL18BP, IL4I1, INTS6L, IRF1, IRF6, IRF7, ITGA10, ITM2B, KLF11, LDLRAD4, LGALS9, LGALS9B, LGALS9C, LGMN, LMO2, LRRC36, LRRC37A, LRRC37A2, LRRC37A3, LRRC37B, LY6E, MDGA1, MDK, MOB3C, MOV10,
MRC2, MTM1, MTMR11, MX1, MX2, MYCBPAP, MYOZ3, NGFR, NID1, NLRC5, NPR1, NUAK1, NXPH3, NYNRIN, OAS1, PABIR3, PAOX, PAPLN, PARP10, PARP12, PARP14, PARP9, PATL2, PDGFRL, PDK2,
PGAP3, PIK3IP1, PINK1, PLA1A, PLCD3, PLLP, PML, POPDC1, PRDM11, PRUNE2, PSG1, PSG3, PSG4, PSG6, PSG7, PSG8, PSG9, PSMB8, PSMB9, PXK, RAB30, RAMP2, RENBP, RIGI, RNASE1,
RNF213, RTP4, SAMD9L, SECTM1, SELENBP1, SERTAD4, SGCE, SHFL, SLC15A3, SLC16A14, SLC25A28, SLC40A1, SLCO2A1, SORBS2, SP110, SPAG9, SPINT2, SSH1, ST6GALNAC2, STAT1, STAT2, TAF8, TAP1, TAPBP, TAPBPL,
TCF7L1, TESMIN, TIMP2, TLR3, TM7SF2, TMC7, TMEM140, TMEM240, TNFSF10, TP53INP1, TRANK1, TRIB2, TRIM25, TRIM38, TRIM69, UBA7, UBE2L6, UNC93B1, VAMP1, XAF1, YPEL3, ZFP90, ZNF395, ZNFX1

Gene list: PMC7447191-res-127-727-s005.xlsx-Genes UP PCS2-User ID
Study: PMC7447191
